R6AL
Caenorhabditis elegans, WormBase anatomy annotations

Post-embryonic cell of pedigree V6L.pppppaaa, male sensory rays, neuron, striated rootlet.

Identifier: WBbt:0004018
Parent terms: is a post-embryonic cell; is a R6A; part of ray 6 left

Genes expressed here (37):
- arl-13 (ADP-ribosylation factor-like protein 13B): WBPaper00024444
- arl-6 (ADP-ribosylation factor-like protein 6): WBPaper00024444
- bas-1 (Aromatic-L-amino-acid decarboxylase): uncertain, WBPaper00024422
- bbs-5 (BBSome complex member bbs-5): WBPaper00013451
- ceh-13 (Homeobox protein ceh-13): WBPaper00005911
- che-13 (Intraflagellar transport protein che-13): WBPaper00005786
- che-2 (WD_REPEATS_REGION domain-containing protein): WBPaper00003761
- chn-1 (E3 ubiquitin-protein ligase CHIP): uncertain, WBPaper00006537
- cho-1 (High-affinity choline transporter 1): WBPaper00049020
- dmd-3 (Doublesex- and mab-3-related transcription factor dmd-3): WBPaper00031953
- eat-20 (Abnormal pharyngeal pumping eat-20): WBPaper00003907
- eff-1 (Protein kinase domain-containing protein): uncertain, WBPaper00005122
- egl-2 (Potassium voltage-gated channel protein eag): uncertain, WBPaper00003771
- flp-18 (SVPGVLRF-amide 3): uncertain, WBPaper00024197
- flp-6 (QQDSEVEREMM): uncertain, WBPaper00024197
- gly-2 (Alpha-1,6-mannosylglycoprotein 6-beta-N-acetylglucosaminyltransferase): WBPaper00005377
- hsp-43 (SHSP domain-containing protein): uncertain, WBPaper00004387
- ida-1 (Receptor-type tyrosine-protein phosphatase-like ida-1): WBPaper00004433
- ins-2 (putative insulin-like peptide beta-type 2): WBPaper00004623
- ldb-1 (LIM domain-binding protein 1;LIM interaction domain-containing protein): WBPaper00004360
- lov-1 (Location of vulva defective 1): WBPaper00003680
- mab-20 (Semaphorin-2A): WBPaper00003939
- mab-21 (Protein male abnormal 21): WBPaper00004801
- mab-23 (DM domain-containing protein mab-23): WBPaper00005463
- mab-3 (Protein male abnormal 3): WBPaper00004324
- mec-6 (Mechanosensory abnormality protein 6): WBPaper00005591
- nhr-22 (Nuclear hormone receptor family member nhr-22): uncertain, WBPaper00006194
- osm-5 (Intraflagellar transport protein 88 homolog): WBPaper00004603
- pkd-2 (Polycystin-2): WBPaper00003680; WBPaper00004854; WBPaper00031505
- rcan-1 (Calcipressin-like protein): uncertain, WBPaper00005829
- smp-1 (Sema domain-containing protein;Semaphorin-1A): uncertain, WBPaper00005258
- sop-3 (Mediator complex subunit 1;Mediator of RNA polymerase II transcription subunit 1.1): WBPaper00004616
- unc-103 (Cyclic nucleotide-binding domain-containing protein;Potassium voltage-gated channel unc-103): uncertain, WBPaper00027020
- unc-130 (Forkhead box protein unc-130): WBPaper00004380
- unc-17 (Vesicular acetylcholine transporter unc-17): WBPaper00049020
- unc-18 (Acetylcholine regulator unc-18): uncertain, WBPaper00028400
- unc-47 (Vesicular GABA transporter): WBPaper00050266

Genes expressed here: WBPaper00024175 (4):
- bbs-1 (BBSome complex member BBS1)
- bbs-2 (BBSome complex member bbs-2)
- bbs-8 (Tetratricopeptide repeat protein 8)
- osm-12 (BBSome complex member bbs-7)

Genes expressed here: uncertain, WBPaper00013489 (13):
- AH6.3 (uncharacterized protein)
- aptf-4 (Transcription factor aptf-4)
- ceh-48 (One cut domain family member)
- ces-2 (Transcription factor ces-2)
- cwp-1 (uncharacterized protein)
- cwp-2 (uncharacterized protein)
- cwp-3 (Coexpressed With Polycystins)
- cwp-4 (Coexpressed With Polycystins)
- egl-46 (Transcription factor egl-46)
- hlh-10 (Helix-loop-helix protein 10)
- srw-140 (G-protein coupled receptors family 1 profile domain-containing protein)
- tbb-4 (Tubulin beta-4 chain)
- twk-9 (Potassium channel domain-containing protein;TWiK family of potassium channels protein 9)
